# myosin filament assembly (GO:0031034)

Organism: Drosophila melanogaster
Source: FlyEnrichr library GO Biological Process GeneRIF Predicted zscore
Set type: genes predicted for the term from their co-expression with genes already linked to it

Genes (54):
- Bap170 (Brahma associated protein 170kD)
- bin3 (bicoid-interacting protein 3)
- BRWD3 (BRWD3)
- cnk (connector enhancer of ksr)
- Crag (Calmodulin-binding protein related to a Rab3 GDP/GTP exchange protein)
- Dcr-1 (Dicer-1)
- disp (dispatched)
- dom (domino)
- dx (deltex)
- E(bx) (Enhancer of bithorax)
- east (enhanced adult sensory threshold)
- enok (enoki mushroom)
- fs(1)h (female sterile (1) homeotic)
- gig (gigas)
- Girdin (girdin)
- H (Hairless)
- hang (hangover)
- hop (hopscotch)
- hyd (hyperplastic discs)
- Ino80 (INO80 complex subunit)
- jumu (jumeau)
- kis (kismet)
- l(3)mbt (lethal (3) malignant brain tumor)
- mask (multiple ankyrin repeats single KH domain)
- mei-41 (meiotic 41)
- Mi-2 (Mi-2)
- mld (molting defective)
- mop (myopic)
- Mgtor (Megator)
- nej (nejire)
- nito (spenito)
- Nup153 (Nucleoporin 153kD)
- Nup214 (Nucleoporin 214kD)
- Nup358 (Nucleoporin 358kD)
- Nup98-96 (Nucleoporin 98-96kD)
- osa (osa)
- pcm (pacman)
- pds5 (precocious dissociation of sisters 5)
- Polr2A (RNA polymerase II subunit A)
- pps (protein partner of snf)
- Prosap (prosap)
- RhoGEF2 (Rho guanine nucleotide exchange factor 2)
- rictor (rapamycin-insensitive companion of Tor)
- rno (rhinoceros)
- Rok (Rho kinase)
- Sec16 (Secretory 16)
- Sos (Son of sevenless)
- Spc105R (Spc105-related)
- Su(z)12 (Su(z)12)
- Taf1 (TBP-associated factor 1)
- Tlk (Tousled-like kinase)
- mTor (mechanistic Target of rapamycin)
- trr (trithorax-related)
- woc (without children)
